GO term: mRNA 5'-triphosphate monophosphatase activity
Species: Gallus gallus
Database: Gene Ontology annotations
Description: A 5'-end triphospho-[mRNA] + H2O = a 5'-end diphospho-[mRNA] + H+ + phosphate.
Identifier: GO:0140818
Synonyms: mRNA 5'-phosphatase activity
Parent terms: is a polynucleotide 5'-phosphatase activity; is a pyrophosphatase activity; is a catalytic activity, acting on RNA
Aspect: molecular function
Evidence codes: IEA electronic annotation

Genes annotated directly (1):
- RNGTT (RNA guanylyltransferase and 5'-phosphatase): enables, IEA
